mood disorder
Homo sapiens, Harmonizome dataset DISEASES Experimental Gene-Disease Association Evidence Scores

A cognitive disorder that involves an excessive, irrational dread of everyday situations. (Human Disease Ontology, DOID_3324)

Set type: disease
Association: gene-disease associations by integrating evidence from experimental studies
Measurement: genetic association by data aggregation from genome-wide association and other genetic association studies

Genes (221):
TRANK1, H2BC13, PPM1M, TMTC2, NCAN, MAD1L1, UQCC5, PBRM1, NT5C2, PALB2, ARL4AP1, HLA-B, DGKH, INTS7, MYO10, FBLN1, PDE10A, NEK4, UST, ZSWIM6, FAM110C, MARK1, MMP16, AGAP1, MCTP1,
CACNA1C, WDFY4, GNL3, GLT8D1, ITIH1, TOP6BL, USP44, ADCYAP1R1, ANK3, FGF12, ITGA11, SNX19, POU5F1B, KCTD15, ENOX1, BARHL2, FOXD2, ZNF678, DPYD, PTBP2, SACM1L, HLA-A, DOK5, DTWD1, SPTLC1,
RORA, FEZ1, ANKRD27, NEBL, LAMP3, ATP6V1B2, GDA, CMKLR1, TLE4, CDC25B, DMTF1, GRM7, CGNL1, MGAT4A, TMEM132C, CTSF, GMPR, GNAI3, IFI44, HOMER1, CACNB3, SKAP1, PCLO, LMAN2L, GRIK5,
SGO1, GPM6A, NFIA, DPY19L3, TTC39B, GALNT17, CHL1, SHC4, ATP8B3, DPP10, LGALS2, PRKAG2, ITIH3, ISX, TDRD9, CDH18, LAPTM4A, CUX1, GCNT1, SLITRK1, NDFIP2, DMD, CMTM8, HNRNPC, ZNF490,
SLFN12L, KIF18A, DNM1P46, ATP5MC3, RGL1, NLRC5, CPM, CRACDL, KCNS3, PARD6B, LINC02694, NUGGC, IL11, CTNNA2, KCNIP4, FOXO6, MSRA, RASIP1, ANKRD50, PIEZO2, NTMT1, MKLN1, SLC27A1, MAGI2, GARNL3,
PARD3, RFPL4A, ZDHHC14, EIF3F, GPR65, DMRT1, KIAA1549L, FGR, NOL4, BRWD1, KIT, SYNE1, PTPRG, SPRED1, PRSS3, PPARGC1B, CNIH4, KCNH5, LRIG3, CCNH, TENM4, SLC39A10, KCNU1, NRSN1, AUTS2,
ENTREP1, GALM, PCDH1, C3orf70, IRF2BP2, LINC00596, ADAMTS14, ITGB1, CDH13, NPAS3, DLC1, ZNF385D, PDZD8, TMEM63C, CDH2, KCNMB2, GRM8, CCND2, CAPN10, SVEP1, RPL10AP3, RERGL, ARNT2, OLFM3, SP4,
SYT4, ATXN7L2, OR3A2, SIAE, C15orf32, GFI1B, C10orf126, LY86, VCAN, THOC1, PPM1K, GARRE1, SPRY2, ABLIM1, SUMF1, NMUR2, KLHL29, SOD3, FAT4, DLEU1, FMN1, ZMIZ1, TCF7L1, KRTDAP, LINC01559,
AK8, WSCD2, COMMD10, GRIN2B, HYCC1, CD276, WHRN, KLHL1, NGFR, KCNS1, DDX21, CTSH, MRPL14, DNAH11, SLC45A4, ZDBF2, NLGN1, CNTN1, ESRRG, PCBP3, ACOD1
